Organism: Bos taurus
Source: Gene Ontology annotations
Aspect: biological process
Evidence codes: IBA biological aspect of ancestor; IEA electronic annotation; ISS sequence or structural similarity

Genes annotated directly (5):
- APOC3 (apolipoprotein C3): involved in, IBA
- GPLD1 (glycosylphosphatidylinositol specific phospholipase D1): involved in, ISS
- PAK4 (p21 (RAC1) activated kinase 4): involved in, IEA
- PLIN5 (perilipin 5): involved in, ISS; IEA
- SORL1 (sortilin related receptor 1): involved in, IEA

GO term: negative regulation of triglyceride catabolic process
Any process that decreases the frequency, rate, or extent of the chemical reactions and pathways resulting in the breakdown of triglyceride.
Identifier: GO:0010897
Synonyms: negative regulation of triacylglycerol catabolic process
Parent terms: is a regulation of triglyceride catabolic process; is a negative regulation of lipid catabolic process; is a negative regulation of triglyceride metabolic process
Regulates: negatively regulates triglyceride catabolic process
